# DPYS

Organism: Homo sapiens
Source: miEAA, NPInter mature

microRNAs (13):
hsa-miR-3162-5p, hsa-miR-33a-3p, hsa-miR-380-3p, hsa-miR-1257, hsa-miR-4299, hsa-miR-140-3p, hsa-miR-219a-1-3p, hsa-miR-203a-3p, hsa-miR-563, hsa-miR-877-3p, hsa-miR-26b-3p, hsa-miR-576-3p, hsa-miR-4263
